adult olfactory receptor neuron Or82a
Drosophila melanogaster, FlyBase phenotype annotations (phenotypic class, or the anatomical structure affected)

Adult olfactory receptor neuron (ORN) that expresses Or82a (Benton et al., 2025). Its dendrite transduces signals from antennal basiconic sensillum ab5 and it responds to geranyl acetate (Benton et al., 2025). It innervates antennal lobe glomerulus VA6, bilaterally, fasciculating with the antennal lobe commissure (Kaur et al., 2019). It expresses sNPF (Carlsson et al., 2010). It develops from an Nab precursor (Benton et al., 2025). There are approximately 30 of these on each side (Grabe et al., 2016; Benton et al., 2025).

Identifier: FBbt:00067044
Synonyms: adult odorant receptor neuron Or82a; adult ORN (Or82a); adult ORN ab5A; adult ORN Or82a; ORN_VA6
Parent terms: is a sNPF neuron; is a antennal olfactory receptor neuron of basiconic sensillum; is a bilateral antennal lobe receptor neuron; is a adult neurosecretory neuron; is a adult peptidergic neuron

Genes whose perturbation gives this phenotype (1):
- ham (hamlet): ham<1> (somatic clone) PMID:22197833
